L-tryptophan transmembrane transporter activity
Sus scrofa, Gene Ontology annotations

Enables the transfer of L-tryptophan from one side of a membrane to the other. Tryptophan is 2-amino-3-(1H-indol-3-yl)propanoic acid.

Identifier: GO:0015196
Synonyms: L-tryptophan permease activity
Parent terms: is a aromatic amino acid transmembrane transporter activity; is a L-amino acid transmembrane transporter activity
Aspect: molecular function
Evidence codes: IEA electronic annotation

Genes annotated directly (2):
- SLC16A10 (solute carrier family 16 member 10): enables, IEA
- SLC36A4 (solute carrier family 36 member 4): enables, IEA
